Organism: Caenorhabditis elegans
Source: Alliance of Genome Resources disease annotations
Evidence codes: IEA electronic annotation

Associated genes (4):
- srp-2 (Serpin domain-containing protein): implicated via orthology, IEA based on SERPINE1 (Hsa)
- daf-2 (Insulin-like receptor subunit beta;Protein kinase domain-containing protein;receptor protein-tyrosine kinase): implicated via orthology, IEA based on IGF1R (Hsa)
- mthf-1 (putative methylenetetrahydrofolate reductase (NADPH)): implicated via orthology, IEA based on MTHFR (Hsa)
- srp-8 (Serpin domain-containing protein): implicated via orthology, IEA based on SERPINE1 (Hsa)

Disease: portal vein thrombosis
A hepatic vascular disease that is characterized by a blood clot that forms within the hepatic portal vein.
Identifier: DOID:11695
Parent terms: is a hepatic vascular disease; is a Venous Thrombosis
